Organism: Homo sapiens
Source: ENCORI (starBase), predicted sites supported by Argonaute CLIP-seq

Targets (1796):
A1CF, AAGAB, AAK1, AASDHPPT, ABCA2, ABCC10, ABCC2, ABCC5, ABHD14B, ABHD17C, ABHD18, ABHD2, ABL2, ABRAXAS2, ABT1, AC004080.3, AC004687.2, AC004805.1, AC012184.2, AC012213.5, AC013489.1, AC018523.2, AC022400.5, AC048338.1, AC048338.2,
AC068547.1, AC068580.4, AC068946.2, AC069544.1, AC087289.3, AC104581.2, AC113554.1, AC132217.2, AC244197.3, ACAD9, ACAP3, ACE, ACER2, ACER3, ACP1, ACP3, ACTA1, ACTB, ACTG1, ACVR1B, ACVR1C, ACVR2A, ACVR2B, ADA, ADAM11,
ADAM15, ADAMTS1, ADAMTS19, ADAMTS4, ADAMTS5, ADARB1, ADCY9, ADD2, ADGRG1, ADGRL4, ADIPOR2, ADM, ADM2, ADRB1, ADRB2, ADRB3, AEN, AFDN, AFF4, AGFG1, AGL, AGO1, AGO3, AGO4, AHCTF1,
AHCYL2, AIDA, AIFM1, AIMP1, AKNA, AKT2, AL031708.1, AL121758.1, AL160269.1, AL451062.2, AL592490.1, ALCAM, ALDH1L2, ALDOC, ALG3, AMD1, AMMECR1L, AMOT, ANGPTL2, ANK3, ANKFY1, ANKRA2, ANKRD13C, ANKRD46, ANKRD49,
ANKRD52, ANO6, ANO7, ANP32E, AP1S1, AP3M1, AP3S2, APBB3, APC2, APH1A, APPBP2, ARCN1, AREL1, ARFGEF2, ARHGAP12, ARHGAP18, ARHGAP19, ARHGAP20, ARHGAP28, ARHGAP8, ARHGEF12, ARHGEF39, ARHGEF7, ARID1A, ARID1B,
ARID3A, ARID3B, ARIH1, ARK2C, ARL4D, ARL5A, ARL5B, ARPC2, ARPIN-AP3S2, ARPP19, ARPP21, ARRB2, ARRDC4, ASAP1, ASAP2, ASH1L, ASIC1, ASPNAT, ATF3, ATF7IP, ATG10, ATG16L1, ATG9A, ATL2, ATOSA,
ATOSB, ATP13A3, ATP2A2, ATP2B1, ATP2B3, ATP2B4, ATP5MC2, ATP5MJ, ATP6V1B2, ATP6V1C1, ATP6V1D, ATP6V1F, ATP6V1G1, ATP7B, ATP8A2, ATPAF1, ATR, ATXN1L, ATXN7L3, ATXN7L3B, AURKA, AURKB, AXIN2, B3GNT5, B4GAT1,
BACE2, BACH1, BBX, BCAM, BCAP29, BCCIP, BCL2L2, BCL9, BCL9L, BEGAIN, BEND4, BIN3, BIRC3, BLOC1S1, BLOC1S4, BLOC1S6, BMP5, BMPR1A, BPNT2, BRAF, BRCA2, BRCC3, BRD3, BRD4, BRF2,
BRMS1L, BRWD1, BRWD3, BSDC1, BSN, BTBD3, BTF3L4, BTG2, BTN2A1, BUD23, BZW1, BZW2, C11orf86, C18orf21, C19orf12, C19orf47, C19orf53, C1orf159, C1orf21, C2orf68, C3orf38, C3orf52, C6orf120, C6orf141, C8orf58,
CACFD1, CACNA2D1, CADM2, CALCOCO2, CALD1, CALM1, CALU, CAMKV, CANT1, CAP2, CAPN15, CARM1, CARNMT1, CASP3, CBARP, CBFA2T3, CBFB, CBL, CBR4, CBX2, CBX5, CCDC174, CCDC25, CCDC71L, CCL22,
CCL7, CCND1, CCND2, CCNF, CCNJ, CCNY, CCNYL1, CCR7, CCSAP, CCSER1, CCT2, CD164, CD200R1, CD276, CD44, CD46, CD59, CD74, CD80, CDC23, CDC25A, CDC25B, CDC34, CDC42EP3, CDC42SE1,
CDC50A, CDC6, CDCA7L, CDCA8, CDCP1, CDH1, CDIN1, CDK16, CDK6, CDK8, CDKN1A, CDV3, CEBPD, CECR2, CELF1, CEMIP2, CENPK, CEP120, CEP290, CEP55, CEP57, CEP85L, CERCAM, CERS2, CFL2,
CGN, CHAC2, CHD3, CHD4, CHD7, CHD9, CHIC1, CHM, CHRAC1, CHRND, CHST3, CHTOP, CHUK, CHURC1, CIAO1, CISH, CLASP1, CLCN5, CLCN6, CLCN7, CLDN1, CLDN12, CLIC4, CLINT1, CLOCK,
CLP1, CLPTM1, CLUH, CMAS, CMTM6, CNIH1, CNOT11, CNOT2, CNOT4, CNOT6, CNTNAP1, CNTRL, COG5, COIL, COL15A1, COL1A1, COL1A2, COL24A1, COL3A1, COL4A1, COL4A2, COL4A5, COL4A6, COL5A2, COL6A3,
COLGALT1, COPB1, COQ7, CORO1B, COX10, CPA4, CPEB2, CPEB3, CPEB4, CPNE3, CPOX, CPSF1, CRAMP1, CREB3L2, CREBRF, CREM, CRK, CRTAP, CRTC3, CRY2, CS, CSNK1E, CSNK1G1, CSNK2A1, CSRNP3,
CTDSPL2, CTNND2, CTNS, CTPS1, CTPS2, CTSA, CTSB, CTSL, CUX1, CXCL8, CYP2R1, CYP2U1, CYTH3, DAB1, DAPK1, DAPP1, DARS2, DAZAP2, DCAF15, DCBLD2, DCPH1, DCUN1D2, DDHD1, DDI2, DDN,
DDOST, DDX19A, DDX19B, DDX3X, DEDD, DEF8, DENND11, DENND2C, DERL2, DET1, DHTKD1, DIABLO, DIAPH2, DICER1, DIMT1, DIP2A, DKK3, DLC1, DLST, DMD, DMTF1, DNAAF9, DNAJA2, DNAJB1, DNAJB11,
DNAJB14, DNAJB9, DNAJC1, DNMBP, DNMT3A, DNTTIP2, DOCK1, DOCK10, DOCK4, DOCK5, DOK3, DOP1A, DORIP1, DOT1L, DPAGT1, DPH1, DPH3, DPY19L4, DRAM1, DSEL, DST, DTX2, DUS4L-BCAP29, DUSP1, DUSP16,
DUSP2, DUSP3, DUSP4, DUSP6, DUSP7, DUSP9, DYRK1A, DYRK2, DZIP1, E2F2, E2F5, E2F6, E2F7, ECHDC1, EDA, EDEM3, EDN1, EEA1, EEF2K, EFCAB14, EFHD2, EFNB3, EGLN2, EGLN3, EHBP1,
EHF, EIF1AD, EIF1AX, EIF2S3, EIF3J, EIF4EBP1, EIF4EBP2, EIF4G2, EIF5B, ELAVL3, ELF4, ELK4, ELOVL4, EMB, ENDOD1, ENSA, ENTPD7, ENTREP3, EOGT, EPHA4, ERC1, ERCC6, ERF, ERGIC1, ERGIC2,
ERH, ERO1A, ERP29, ERRFI1, ESPL1, ESRP2, ETFDH, ETNK1, ETV3, EXOC5, EYA3, FADS2, FADS3, FAM135A, FAM217B, FAM219A, FAM219B, FAM222B, FAM234B, FAM3C, FAM43A, FAM78A, FANCL, FARP1, FAS,
FASTK, FBXL12, FBXO22, FBXO32, FBXO45, FBXW2, FEN1, FER1L6, FERRY3, FGD6, FGF5, FGFR1, FGR, FHIP2A, FIGN, FIGNL2, FKBP10, FKBP3, FKTN, FLNA, FLRT2, FNDC3A, FNDC3B, FNIP1, FNIP2,
FNTB, FOS, FOXN3, FOXP1, FOXP2, FOXRED1, FRAT2, FRS2, FUS, FUT8, FUT9, FXYD5, FZD3, FZD4, G3BP1, GALC, GALNT1, GALNT10, GALNT2, GAN, GANAB, GAS7, GATM, GBP1, GDA,
GDAP1, GDAP2, GDF6, GEMIN7, GFOD1, GFPT1, GGA2, GGA3, GHR, GIPC1, GIT2, GJC1, GLB1, GLMN, GLO1, GLS, GLUL, GLYR1, GMNN, GMPPA, GNA13, GNB4, GNG5, GNPTAB, GOLGA4,
GOLGA5, GOLGA7, GOLGA8A, GOLT1B, GOPC, GPAT3, GPAT4, GPN1, GPR107, GPR137, GPR137B, GPR157, GPR63, GPX7, GPX8, GRAMD1B, GRB10, GREB1L, GRHL2, GRIN3A, GRK3, GRPEL2, GSE1, GTPBP2, GXYLT1,
GYG2, GYS1, H2AC15, H2AZ2, H6PD, HABP4, HAND1, HAND2, HAS2, HCFC2, HDLBP, HEATR3, HECTD4, HEG1, HELLS, HELZ, HIC1, HIC2, HIF1AN, HIP1, HIPK2, HLA-DQA1, HMGA1, HMGA2, HMGCR,
HMGCS1, HMGXB4, HMMR, HNRNPC, HNRNPF, HOMER1, HOMER2, HOMEZ, HOOK1, HOXA1, HOXA10, HOXA9, HOXB13, HOXB4, HOXB7, HOXC10, HOXC11, HOXD1, HS2ST1, HSPB7, HTD2, HYCC1, HYOU1, ICMT, IDH2,
IDS, IFI44L, IFITM10, IFNLR1, IFT122, IFT54, IFT80, IGDCC3, IGDCC4, IGF1R, IGF2, IGF2BP1, IGF2BP2, IGF2BP3, IGSF3, IKZF2, IL6R, ILRUN, IMPACT, IMPDH1, INO80, INO80B-WBP1, INO80D, INPP5A, INPP5B,
INSR, INTS2, INTS6L, IP6K2, IPO5, IPO9, IQANK1, IQCB1, IQCJ-SCHIP1, IQGAP3, IRAK2, IRF4, IRGQ, IRS2, ISCA2, ISL1, ISLR, ITGA1, ITGA2, ITGAV, ITGB3, ITGB8, ITPRID2, JAM3, JCAD,
JOSD1, JUNB, KATNAL1, KBTBD6, KCMF1, KCNC1, KCNC4, KCNJ11, KCNK6, KCTD10, KCTD15, KCTD21, KDM3A, KDM4A, KDM5B, KGD4, KHNYN, KIAA0319L, KIAA0930, KIF21B, KIF2A, KIF3C, KIFC2, KLF9, KLHDC3,
KLHL15, KLHL24, KLHL36, KLHL9, KLK6, KMT2D, KPNA1, KPNA4, KPNA5, KRAS, KREMEN1, L2HGDH, LAMA1, LAMC1, LAMP2, LARP1, LARP4B, LASP1, LATS2, LBH, LBR, LCOR, LDB3, LDLR, LEPROT,
LEPROTL1, LETM1, LGR4, LHFPL2, LIFR, LIMD1, LIMD2, LIMK2, LIN28B, LINGO1, LIPH, LIPT2, LMNB1, LNPK, LNX1, LONRF2, LOXL3, LPGAT1, LRFN4, LRIG2, LRIG3, LRRC1, LRRC10, LRRC17, LRRC20,
LRRC23, LRRC3, LRRC41, LRRC59, LRRC8B, LRRFIP1, LSM11, LSM6, LTBP2, LTN1, LYN, LYPD3, LYVE1, LZTS3, MACF1, MAD2L1, MAML3, MAN2A1, MAN2A2, MANEAL, MAP1B, MAP3K1, MAP3K3, MAP3K4, MAP4K3,
MAP4K4, MAPK1, MAPK11, MAPK6, MAPK8IP1, MAPKAP1, MAPRE1, MARCHF7, MARCKS, MARCKSL1, MARK3, MARS1, MARS2, MATCAP1, MATR3, MBD2, MBD6, MBOAT2, MBTPS2, MCCC2, MDFI, MDM4, MEAK7, MED1, MED10,
MED13L, MED24, MED28, MED6, MED8, MEF2D, MEIS2, MEST, METTL16, METTL9, MEX3A, MEX3D, MFAP3L, MFNG, MFSD12, MFSD8, MGA, MGAT4A, MGAT4C, MGLL, MGME1, MIB1, MIDEAS, MIDN, MIEF1,
MIER1, MIER2, MIER3, MINK1, MIOS, MKLN1, MLEC, MLLT10, MLLT11, MLXIP, MLYCD, MMACHC, MMD, MMGT1, MMP1, MMS22L, MNT, MOAP1, MOB4, MOCS3, MOGS, MON2, MOSMO, MPDZ, MPHOSPH9,
MPPED1, MPST, MPZL3, MRPL38, MRPS25, MRPS34, MRPS6, MRTFB, MSANTD4, MSH6, MSI2, MSN, MTAP, MTCH1, MTDH, MTF2, MTFR1, MTHFD2, MTMR14, MTMR2, MTMR4, MTTP, MTUS1, MTX3, MXD1,
MYCBP2, MYCL, MYCN, MYH10, MYO19, MYOF, MYORG, MZT2B, NAA15, NAA20, NAA30, NAA40, NAB1, NAP1L1, NAPEPLD, NAT14, NCAM2, NCLN, NCOA3, NCOA4, NCOR1, NCSTN, NDFIP2, NDST2, NECTIN2,
NECTIN3, NEDD4, NEDD4L, NEK4, NEK7, NEK9, NEMP1, NEO1, NFAT5, NHLRC2, NHLRC3, NID2, NIPA1, NKAPD1, NKIRAS2, NLK, NLN, NME4, NME6, NMNAT2, NOL4L, NOP9, NPEPL1, NPHP3, NPTX1,
NQO1, NR1D2, NR4A1, NR6A1, NRARP, NRAS, NRCAM, NRP2, NRTN, NSD1, NSD3, NT5C3B, NT5DC3, NTN4, NUMBL, NUP155, NUP160, NUP98, NXPH1, OCRL, OGG1, OLR1, OMG, ONECUT2, ONECUT3,
OPA1, OPA3, OSBP2, OSBPL2, OSBPL3, OSBPL9, OSMR, OTUD3, OTUD4, OTULIN, OVCA2, OXA1L, OXCT1, P4HA2, PABPC3, PACRGL, PAFAH2, PAG1, PAK1, PAK6, PALD1, PALLD, PAPPA, PAPSS2, PAQR3,
PARD6B, PARD6G, PARM1, PARP14, PARP9, PARS2, PBRM1, PBX1, PBX3, PCBP4, PCDH20, PCGF3, PCM1, PCNA, PCNP, PCNX1, PCTP, PCYOX1, PCYOX1L, PDCD11, PDCD4, PDE12, PDE4B, PDE4DIP, PDGFB,
PDHB, PDIA3, PDLIM4, PDLIM5, PDLIM7, PDP2, PDPR, PDSS1, PDZD8, PEA15, PEG10, PEX11B, PFKFB3, PFKFB4, PGAP2, PGAP3, PGAP6, PGM2L1, PGM3, PGR, PGRMC1, PGS1, PHACTR2, PHACTR4, PHC3,
PHF8, PHLDB2, PHLPP2, PHTF2, PHYHIP, PI4K2B, PIAS4, PIEZO2, PIGA, PIGN, PIGU, PIK3IP1, PITPNM3, PKD1, PKIA, PKN2, PKN3, PLA2G15, PLA2G3, PLAGL2, PLCB2, PLD3, PLEKHA3, PLEKHA8, PLEKHG4,
PLEKHG6, PLEKHH1, PLEKHO1, PLPP6, PLSCR3, PLXNA1, PLXNC1, PLXND1, PM20D2, PMAIP1, PMF1, PMP22, PNKD, PNN, PNP, PNPLA3, POFUT4, POGZ, POLD3, POLE, POLL, POLQ, POLR2D, POLR3A, POLR3D,
POM121, POM121C, PORCN, POU2AF1, POU2F1, PPARGC1B, PPAT, PPIL2, PPIL4, PPP1R15B, PPP1R16B, PPP1R2, PPP2R2A, PPP2R5C, PPP3CA, PPP3R1, PPP4C, PPTC7, PRDM1, PRDM2, PREX1, PRKAA2, PRKAB2, PRKAR2A, PRKCE,
PRKD3, PRLR, PRMT2IP, PRNP, PROCR, PROSER3, PRPF38B, PRPF39, PRPF8, PRR13, PRR22, PRR5-ARHGAP8, PRRC2C, PRRX1, PRSS22, PRTG, PSD3, PSENEN, PSKH1, PSMB2, PSME3, PSME4, PTAR1, PTBP2, PTCH1,
PTCHD1, PTCHD4, PTGS2, PTPRD, PTPRJ, PTPRU, PUDP, PURB, PURG, PUS7L, PVR, PXDN, PXMP4, PYGO2, QARS1, RAB11FIP4, RAB22A, RAB25, RAB28, RAB39A, RAB3GAP2, RAB3IP, RAB40B, RAB40C, RAB8B,
RABEP1, RAC1, RAD9A, RALB, RALGAPB, RALY, RAMAC, RANBP17, RANBP2, RAP2C, RAPGEF5, RASGRP1, RASSF3, RASSF8, RB1, RB1CC1, RBFOX2, RBM12B, RBM19, RBM38, RBMS1, RBMS2, RBPMS, RBSN, RDH10,
RDX, REEP3, REEP4, REL, RELL1, REPIN1, RETREG3, REV3L, RFC1, RFFL, RFWD3, RFX6, RFX7, RGMA, RGS16, RHOBTB3, RHPN2, RICTOR, RIF1, RIMOC1, RIOK3, RIPK2, RMI2, RND3, RNF114,
RNF122, RNF13, RNF139, RNF144B, RNF170, RNF20, RNF213, RNF217, RNF38, RNF44, RNF7, RNFT1, RNMT, RO60, ROCK1, RORC, RPH3A, RPIA, RPL22L1, RPL23A, RPP14, RPRD1A, RPS6KA2, RPS6KA3, RPS6KB1,
RPS6KB2, RPUSD2, RPUSD3, RRM2, RRN3, RRP1B, RSKR, RTCA, RTKN, RTL10, RTTN, RUFY2, RUFY3, RUNX1T1, S100PBP, SACK1G, SAE1, SALL4, SAMD12, SAMTOR, SARAF, SARM1, SASS6, SBNO1, SCAMP5,
SCD, SCHIP1, SCML1, SCML2, SCN3B, SCN8A, SCYL3, SDC3, SDE2, SEC11A, SEC14L1, SEC14L5, SEC24C, SECISBP2L, SELENON, SELENOT, SEMA4C, SENP2, SENP5, SEPTIN8, SERINC1, SERPINB9, SESN2, SESN3, SESTD1,
SETD7, SETX, SEZ6L, SF3A3, SFMBT1, SFSWAP, SFT2D3, SFXN2, SH2B3, SH3BGRL2, SH3TC1, SHISA5, SIGMAR1, SIK1, SIMC1, SIRAL2, SIRT5, SIX4, SKIL, SLAMF6, SLC10A7, SLC11A2, SLC12A5, SLC12A9, SLC16A14,
SLC16A4, SLC16A9, SLC1A4, SLC20A1, SLC22A23, SLC25A12, SLC25A24, SLC25A32, SLC25A4, SLC25A40, SLC27A3, SLC2A12, SLC2A3, SLC30A1, SLC30A4, SLC30A6, SLC30A7, SLC31A1, SLC31A2, SLC35A2, SLC35B4, SLC35D2, SLC35D4, SLC35F5, SLC37A3,
SLC37A4, SLC38A1, SLC38A9, SLC41A1, SLC41A2, SLC45A4, SLC48A1, SLC4A7, SLC52A3, SLC5A6, SLC60A1, SLC60A2, SLC66A1, SLC6A1, SLC6A15, SLC7A11, SLC7A6, SLCO5A1, SLF2, SLK, SLMAP, SLX1A, SLX1B, SMAD6, SMAP1,
SMAP2, SMARCA1, SMARCAD1, SMARCC1, SMARCD1, SMC1A, SMCR8, SMG1, SMIM12, SMIM13, SMIM3, SMIM8, SMOC1, SMUG1, SMYD4, SNAP23, SNRNP200, SNX1, SNX10, SNX11, SNX16, SNX25, SNX27, SNX30, SNX5,
SOAT1, SOBP, SOCS1, SOCS3, SOCS4, SOCS7, SORBS1, SORT1, SOWAHA, SOWAHC, SOX13, SP1, SPATA13, SPATA2, SPCS3, SPIN1, SPINDOC, SPINT1, SPON2, SPOPL, SPPL2B, SPRED2, SPRING1, SPRY4, SPRYD4,
SPRYD7, SPTBN1, SPTSSB, SRD5A1, SRD5A3, SREBF2, SREK1, SREK1IP1, SRGN, SRL, SRXN1, SSH1, SSX2IP, ST13, ST3GAL1, ST3GAL4, ST7, STARD13, STARD3NL, STARD4, STAT2, STAT3, STAU1, STEAP2, STEAP3,
STIMATE, STING1, STK24, STK26, STK4, STK40, STOX2, STRAP, STRBP, STX16-NPEPL1, STX17, STX3, STX6, STYX, SUB1, SUCLG2, SUCO, SUDS3, SUGT1, SULF2, SUOX, SUPT4H1, SUPT5H, SURF4, SUSD6,
SUV39H1, SUV39H2, SYNCRIP, SYNJ1, SYNJ2BP, SYNPO2L, SYT1, SYT7, SZRD1, TAB2, TAB3, TADA1, TADA2B, TAF5, TAF9B, TAOK1, TARBP2, TBC1D12, TBC1D13, TBC1D9B, TBKBP1, TBX5, TCEAL4, TCEAL8, TCF4,
TDP1, TECPR2, TENT2, TET2, TET3, TEX261, TFAP2A, TFPI, TFRC, TGFBR1, TGFBR2, TGFBR3, TGM2, TGOLN2, THBS1, THEM4, THEM6, THRA, TIA1, TIMM17B, TIRAP, TK1, TK2, TLCD3A, TLN1,
TLNRD1, TM7SF2, TMA16, TMC7, TMCO6, TMED10, TMED4, TMED5, TMEM121B, TMEM135, TMEM138, TMEM143, TMEM161B, TMEM165, TMEM167A, TMEM230, TMEM255A, TMEM256-PLSCR3, TMEM267, TMEM41A, TMEM41B, TMEM65, TMOD2, TMPO, TMPPE,
TMPRSS2, TMTC3, TMX3, TNFAIP3, TNFRSF1B, TNFSF10, TNFSF9, TNKS, TNRC6A, TNRC6B, TOB2, TOLLIP, TOM1L2, TOMM20, TOPBP1, TOR1AIP2, TP53, TP53I11, TP53INP1, TP53INP2, TPP1, TRABD, TRAF6, TRAM2, TRANK1,
TRAPPC1, TRAPPC10, TRIB1, TRIB2, TRIM13, TRIM32, TRIM33, TRIM37, TRIM41, TRIM5, TRIM65, TRIM71, TRIM9, TRPM4, TRRAP, TRUB1, TSC1, TSC22D2, TSC22D3, TSPAN18, TSPAN3, TST, TTC17, TTL, TTLL11,
TTLL4, TTYH3, TUBB4A, TUBGCP3, TULP4, TUSC2, TWSG1, TXLNA, TXLNG, UBE2B, UBE2D3, UBE2G2, UBE2O, UBE2R2, UBE4B, UBFD1, UBN2, UBTD2, UBXN2B, UBXN8, UFL1, UFM1, UGCG, UGGT1, UHRF1,
ULK2, ULK3, UNC13C, UNC5A, UQCC2, USO1, USP10, USP12, USP21, USP24, USP38, USP44, USP47, USP9X, UST, UTP25, UTRN, UTY, VAMP3, VAPA, VASH2, VAV3, VCF1, VCL, VEZT,
VGLL3, VOPP1, VPS13B, VPS25, VPS26A, VPS33A, VPS37B, VSIG10, WAPL, WASHC4, WASL, WBP1, WBP2, WDFY3, WDR37, WDR41, WDR47, WDR48, WDR6, WDR73, WIPF2, WIPI1, WIPI2, WNT2B, WNT9A,
XIAP, XK, XKR7, XKR8, XPNPEP1, XPOT, XRN1, XYLT2, YAF2, YAP1, YEATS2, YIPF3, YLPM1, YOD1, YTHDF3, YWHAE, YY1, ZBTB10, ZBTB16, ZBTB24, ZBTB26, ZBTB34, ZBTB37, ZBTB39, ZBTB5,
ZBTB6, ZC3H6, ZC3HAV1, ZCCHC10, ZCCHC24, ZCCHC3, ZCCHC9, ZDHHC16, ZDHHC9, ZFHX2, ZFHX4, ZFP36, ZFP36L1, ZFP37, ZFP91, ZFYVE16, ZFYVE26, ZKSCAN8, ZMYM2, ZNF10, ZNF155, ZNF17, ZNF197, ZNF200, ZNF202,
ZNF24, ZNF254, ZNF257, ZNF264, ZNF275, ZNF276, ZNF28, ZNF280B, ZNF318, ZNF341, ZNF343, ZNF451, ZNF462, ZNF507, ZNF512B, ZNF516, ZNF518A, ZNF526, ZNF543, ZNF566, ZNF585A, ZNF587, ZNF609, ZNF614, ZNF618,
ZNF620, ZNF623, ZNF641, ZNF644, ZNF652, ZNF655, ZNF689, ZNF697, ZNF70, ZNF704, ZNF710, ZNF740, ZNF792, ZNF823, ZNF862, ZNF91, ZNRF3, ZSCAN25, ZSCAN9, ZSWIM4, ZSWIM6

microRNA: hsa-let-7e-5p
